GOBP_RESPONSE_TO_AMINO_ACID_STARVATION
Mus musculus, MSigDB 2026.2.Mm, GO biological process

response to amino acid starvation

Exact source: GO:1990928

Members (71):
- Akt1 (Akt serine/threonine kinase 1)
- Atf2 (activating transcription factor 2)
- Atf3 (activating transcription factor 3)
- Atf4 (activating transcription factor 4)
- Atxn3 (ataxin 3)
- Becn1 (beclin 1, autophagy related)
- Castor1 (cytosolic arginine sensor for mTORC1 subunit 1)
- Cdkn1a (cyclin dependent kinase inhibitor 1A)
- Cul3 (cullin 3)
- Depdc5 (DEP domain containing 5)
- Eif2a (eukaryotic translation initiation factor 2A)
- Eif2ak2 (eukaryotic translation initiation factor 2-alpha kinase 2)
- Eif2ak3 (eukaryotic translation initiation factor 2 alpha kinase 3)
- Eif2ak4 (eukaryotic translation initiation factor 2 alpha kinase 4)
- Eif2b1 (eukaryotic translation initiation factor 2B, subunit alpha)
- Eif2s1 (eukaryotic translation initiation factor 2, subunit 1 alpha)
- Eif4ebp1 (eukaryotic translation initiation factor 4E binding protein 1)
- Fas (Fas cell surface death receptor)
- Flcn (folliculin)
- Gcn1 (GCN1 activator of EIF2AK4)
- Gpr155 (G protein-coupled receptor 155)
- Hnrnpl (heterogeneous nuclear ribonucleoprotein L)
- Impact (impact, RWD domain protein)
- Itfg2 (integrin alpha FG-GAP repeat containing 2)
- Kics2 (KICSTOR subunit 2)
- Klhl22 (kelch-like 22)
- Kptn (kaptin)
- Larp1 (La ribonucleoprotein 1, translational regulator)
- Lars1 (leucyl-tRNA synthetase 1)
- Map3k5 (mitogen-activated protein kinase kinase kinase 5)
- Mapk1 (mitogen-activated protein kinase 1)
- Mapk3 (mitogen-activated protein kinase 3)
- Mapk8 (mitogen-activated protein kinase 8)
- Mat2a (methionine adenosyltransferase 2A)
- Mios (meiosis regulator for oocyte development)
- Mtor (mechanistic target of rapamycin kinase)
- Nprl2 (NPR2 like, GATOR1 complex subunit)
- Nprl3 (nitrogen permease regulator-like 3)
- Pex2 (peroxisomal biogenesis factor 2)
- Pim1 (Pim1, proto-oncogene, serine/threonine kinase)
- Prkaa1 (protein kinase, AMP-activated, alpha 1 catalytic subunit)
- Prkaa2 (protein kinase, AMP-activated, alpha 2 catalytic subunit)
- Prkch (protein kinase C, eta)
- Prkd1 (protein kinase D1)
- Prmt1 (protein arginine N-methyltransferase 1)
- Rbx1 (ring-box 1)
- Rnf152 (ring finger protein 152)
- Rnf167 (ring finger protein 167)
- Rps25 (ribosomal protein S25)
- Rraga (Ras-related GTP binding A)
- Rragb (Ras-related GTP binding B)
- Rragc (Ras-related GTP binding C)
- Rragd (Ras-related GTP binding D)
- Samtor (S-adenosylmethionine sensor upstream of mTORC1)
- Sar1a (secretion associated Ras related GTPase 1A)
- Sar1b (secretion associated Ras related GTPase 1B)
- Seh1l (SEH1-like (S. cerevisiae)
- Sesn1 (sestrin 1)
- Sesn2 (sestrin 2)
- Sesn3 (sestrin 3)
- Sh3glb1 (SH3-domain GRB2-like B1 (endophilin))
- Slc38a2 (solute carrier family 38, member 2)
- Stambpl1 (STAM binding protein like 1)
- Szt2 (SZT2 subunit of KICSTOR complex)
- Tfeb (transcription factor EB)
- Trim32 (tripartite motif-containing 32)
- Ucp2 (uncoupling protein 2 (mitochondrial, proton carrier))
- Ulk1 (unc-51 like kinase 1)
- Wdr24 (WD repeat domain 24)
- Wdr59 (WD repeat domain 59)
- Ywhag (tyrosine 3-monooxygenase/tryptophan 5-monooxygenase activation protein, gamma polypeptide)
